protein lysine deacetylase activity
Xenopus tropicalis, Gene Ontology annotations

Catalysis of the reaction: Removal of an acetyl group from a lysine residue in a protein.

Identifier: GO:0033558
Synonyms: protein deacetylase activity
Parent terms: is a deacetylase activity; is a catalytic activity, acting on a protein
Child terms with annotated genes: histone deacetylase activity (18)
Aspect: molecular function
Evidence codes: IEA electronic annotation; ISS sequence or structural similarity

Genes annotated directly (2):
- hdac3 (histone deacetylase 3): enables, ISS; IEA
- hdac8 (histone deacetylase 8): enables, IEA

Further genes annotated to more specific terms (16):
- hdac11 (histone deacetylase 11)
- sirt1 (sirtuin 1)
- sirt3.2 (sirtuin (silent mating type information regulation 2 homolog) 3, gene 2)
- hdac7 (histone deacetylase 7)
- sirt3 (sirtuin 3)
- sirt2 (sirtuin 2)
- hdac1 (histone deacetylase 1)
- hdac4 (histone deacetylase 4)
- hdac10 (histone deacetylase 10)
- sirt4 (sirtuin 4)
- sirt6 (sirtuin 6)
- hdac9 (histone deacetylase 9)
- hdac2 (histone deacetylase 2)
- hdac5 (histone deacetylase 5)
- sirt7 (sirtuin 7)
- hdac6 (histone deacetylase 6)
